myosin II head/neck binding
Canis lupus familiaris, Gene Ontology annotations

Binding to the head/neck region of a myosin II heavy chain.

Identifier: GO:0032034
Parent terms: is a myosin head/neck binding; is a myosin II heavy chain binding
Aspect: molecular function
Evidence codes: IBA biological aspect of ancestor; IEA electronic annotation

Genes annotated directly (1):
- LIMCH1 (LIM and calponin homology domains 1): enables, IBA; IEA
